TESPA1
Homo sapiens, miEAA, miRTarBase mature

microRNAs (37):
- hsa-miR-185-3p
- hsa-miR-1910-3p
- hsa-miR-2681-3p
- hsa-miR-2682-5p
- hsa-miR-29a-3p
- hsa-miR-29b-3p
- hsa-miR-29c-3p
- hsa-miR-3151-5p
- hsa-miR-3159
- hsa-miR-335-5p
- hsa-miR-342-3p
- hsa-miR-34b-5p
- hsa-miR-4283
- hsa-miR-4423-3p
- hsa-miR-4489
- hsa-miR-449c-5p
- hsa-miR-4651
- hsa-miR-4675
- hsa-miR-4687-3p
- hsa-miR-4741
- hsa-miR-551b-5p
- hsa-miR-5692a
- hsa-miR-589-3p
- hsa-miR-6071
- hsa-miR-608
- hsa-miR-6511a-5p
- hsa-miR-6756-5p
- hsa-miR-6766-5p
- hsa-miR-6782-5p
- hsa-miR-6808-5p
- hsa-miR-6818-3p
- hsa-miR-6828-3p
- hsa-miR-6893-5p
- hsa-miR-8063
- hsa-miR-92a-2-5p
- hsa-miR-940
- hsa-miR-96-3p
